# Disease Susceptibility

Organism: Homo sapiens
Source: Rat Genome Database disease ontology annotations
Evidence codes: EXP inferred from experiment

A constitution or condition of the body which makes the tissues react in special ways to certain extrinsic stimuli and thus tends to make the individual more than usually susceptible to certain diseases.

Genes annotated directly (7):
- CSF3 (colony stimulating factor 3): EXP from CTD PMID:20026017
- GSTM1 (glutathione S-transferase mu 1): EXP from CTD PMID:16537716
- GSTT1 (glutathione S-transferase theta 1): EXP from CTD PMID:31569996
- MT-ND6 (mitochondrially encoded NADH dehydrogenase 6): EXP from CTD PMID:20130021
- STAT4 (signal transducer and activator of transcription 4): EXP from CTD PMID:27444301
- TRPC6 (transient receptor potential cation channel subfamily C member 6): EXP from CTD PMID:20130021
- TSPAN12 (tetraspanin 12): EXP from CTD PMID:20130021

Further genes annotated to more specific terms (200):
IL18, ALOX5, TLR2, KIT, ESR1, CACNA1C, GBE1, KCNJ8, GZMA, IL13, PON1, TNF, CHIT1, CCL2, MIR30A, MSLN, TERT, GPX1, CD1D, SP110, MYO18B, MAD1L1, IL1B, TLR1, PLAUR,
ATM, ADAM17, CYP2B6, SFTPA1, LTA, ADIPOQ, ITIH4, HLA-DRB1, GPA33, CXCL10, TAP2, ASAP1, CEBPB, FCGR1A, CCL1, IRGM, ERCC4, MIF, TAP1, BATF2, ADORA2A, ADH1B, IL23R, CXCL5, CXCL6,
CCL22, CBS, MBL2, CD86, HP, VDR, ADORA1, IL15, HLA-DQA1, EGF, CD163, IFNG, IL1RN, ADA2, SMARCA4, TLR9, EREG, IL27, NOD2, CD14, GC, SLC11A1, IL10, LCN2, AGER,
ATF3, FOXP3, CHD4, IDO1, CHEK2, TNFSF8, PDCD1LG2, IL6R, CLEC4M, STAT1, IL4R, IRAK3, ANKRD20A2P, PPP3CC, SOD1, XRCC3, CYP27B1, CD40LG, HAVCR2, C3, GBP5, HAS1, IL4, GATAD2A, MMP7,
MBD4, MMP9, CYP17A1, PIK3CG, IL23A, HCCS-DT, RAD51, ZNF595, IL27RA, OGG1, ALDH2, MT2A, ADA, CCR5, ALAD, MMP3, SPP1, CCL5, TREM1, STING1, IFNGR1, TGFA, CISH, ABCB1, MSH6,
IL17A, NFE2L2, CCL4, MECOM, PDCD1, APEX1, BAP1, HLA-DPB1, TIRAP, CYP2C19, IFNGR2, IL1A, RIPK3, IRAK1, ABAT, TLR10, AKT1, NOS2, MMP8, TLR8, JUN, IL22, CAT, CD36, JAK2,
DUSP14, ERCC5, DDIT3, PTPN22, HLA-B, HLA-DQB1, IL33R, ARHGEF5, IL17F, NFKBIA, IL33, CXCL8, CCL19, EGFR, SMARCB1, MARCO, TNFRSF1B, ZNF812P, CXCL9, IL6, TNC, KIR3DL1, ERCC1, CCR2, RORC,
TLR4, NAT2, CORO1A, KIR3DS1, SLC6A3, CXCL2, ADH1C, BTNL2, FCER1G, NRG1, ACE, IL12RB1, IL32, RORA, KLRK1, IRF1, CD274, CD209, CIITA, CRP, C6, HLA-A, CD8A, PTGDR2, TLR6

Identifier: DOID:9002174
Synonyms: Diathesis; Disease Susceptibilities
Parent terms: is a Disease Attributes
Child terms with annotated genes: tuberculosis (152); Genetic Predisposition to Disease (57); C6 Deficiency, Subtotal (1)
